Set: 1-Nitro-7-glutathionyl-8-hydroxy-7,8-dihydronaphthalene
Species: Homo sapiens
Database: Harmonizome dataset HMDB Metabolites of Enzymes
Description: A peptide that has formula C20H24N4O9S. (Chemical Entities of Biological Interest Ontology, CHEBI_34102)
Link: http://www.hmdb.ca/metabolites/HMDB60329
Set type: metabolite
Association: protein-metabolite associations by manual literature curation
Measurement: association by literature curation

Genes (19):
GSTA1 GSTA2 GSTA3 GSTA4 GSTA5 GSTK1 GSTM1 GSTM2 GSTM3 GSTM4 GSTM5 GSTO1 GSTO2 GSTP1 GSTT1 GSTT2B MGST1 MGST2 MGST3
